Gene set: Methyprylon
Species: Homo sapiens
Database: Harmonizome dataset DrugBank Drug Targets
Link: http://www.drugbank.ca/drugs/DB01107
Set type: drug
Association: protein-drug associations by manual literature curation
Measurement: association by literature curation

Genes (16):
- GABRA1 (gamma-aminobutyric acid type A receptor subunit alpha1)
- GABRA2 (gamma-aminobutyric acid type A receptor subunit alpha2)
- GABRA3 (gamma-aminobutyric acid type A receptor subunit alpha3)
- GABRA4 (gamma-aminobutyric acid type A receptor subunit alpha4)
- GABRA5 (gamma-aminobutyric acid type A receptor subunit alpha5)
- GABRA6 (gamma-aminobutyric acid type A receptor subunit alpha6)
- GABRB1 (gamma-aminobutyric acid type A receptor subunit beta1)
- GABRB2 (gamma-aminobutyric acid type A receptor subunit beta2)
- GABRB3 (gamma-aminobutyric acid type A receptor subunit beta3)
- GABRD (gamma-aminobutyric acid type A receptor subunit delta)
- GABRE (gamma-aminobutyric acid type A receptor subunit epsilon)
- GABRG1 (gamma-aminobutyric acid type A receptor subunit gamma1)
- GABRG2 (gamma-aminobutyric acid type A receptor subunit gamma2)
- GABRG3 (gamma-aminobutyric acid type A receptor subunit gamma3)
- GABRP (gamma-aminobutyric acid type A receptor subunit pi)
- GABRQ (gamma-aminobutyric acid type A receptor subunit theta)
